Disease: Hearing Loss, Noise-Induced
Species: Homo sapiens
Database: Rat Genome Database disease ontology annotations
Description: Hearing loss due to exposure to explosive loud noise or chronic exposure to sound level greater than 85 dB. The hearing loss is often in the frequency range 4000-6000 hertz.
Identifier: DOID:9002910
Synonyms: Acoustic Trauma
Parent terms: is a sensorineural hearing loss
Evidence codes: EXP inferred from experiment; IAGP association of genotype and phenotype; IDA direct assay; IEP expression pattern; ISO sequence orthology

Genes annotated directly (57):
- SOD1 (superoxide dismutase 1): severity, ISO PMID:10436316 | susceptibility, IAGP PMID:19895330; IAGP PMID:22931816
- MIR146B (microRNA 146b): EXP from CTD PMID:23472202
- TNF (tumor necrosis factor): ISO PMID:19051071
- CALB1 (calbindin 1): ISO PMID:22428005
- MIR331 (microRNA 331): EXP from CTD PMID:23472202
- MIR183 (microRNA 183): EXP from CTD PMID:23472202
- MIR10A (microRNA 10a): EXP from CTD PMID:23472202
- MMP7 (matrix metallopeptidase 7): ISO PMID:23100416
- CAT (catalase): severity, IEP PMID:18212468 | susceptibility, IAGP PMID:17567781 | treatment, ISO PMID:23179931
- PON2 (paraoxonase 2): susceptibility, IAGP PMID:23327886
- GJB2 (gap junction protein beta 2): ISO PMID:15224875
- IL6 (interleukin 6): ISO PMID:16429448
- CCL2 (C-C motif chemokine ligand 2): ISO PMID:17081714
- MIR30D (microRNA 30d): EXP from CTD PMID:23472202
- CNTN1 (contactin 1): ISO PMID:22044737
- CCR2 (C-C motif chemokine receptor 2): ISO PMID:17075702
- NOB1 (NIN1 (RPN12) binding protein 1 homolog): ISO PMID:21219967
- KCNQ4 (potassium voltage-gated channel subfamily Q member 4): EXP from CTD PMID:16823764
- PROC (protein C, inactivator of coagulation factors Va and VIIIa): treatment, IDA PMID:25108045
- GABRA1 (gamma-aminobutyric acid type A receptor subunit alpha1): ISO PMID:22428005
- MIR30E (microRNA 30e): EXP from CTD PMID:23472202
- MIR99B (microRNA 99b): EXP from CTD PMID:23472202
- PTGER4 (prostaglandin E receptor 4): resistance, ISO PMID:22198478
- HSPA1L (heat shock protein family A (Hsp70) member 1 like): IAGP PMID:17009596
- GSTT1 (glutathione S-transferase theta 1): susceptibility, IAGP PMID:16535824
- NR3C1 (nuclear receptor subfamily 3 group C member 1): ISO PMID:31071644
- CDKN1A (cyclin dependent kinase inhibitor 1A): ISO PMID:21187137
- ICAM1 (intercellular adhesion molecule 1): ISO PMID:19213042
- HIF1A (hypoxia inducible factor 1 subunit alpha): treatment, ISO PMID:21787680
- OGG1 (8-oxoguanine DNA glycosylase): EXP from CTD PMID:24599382 | susceptibility, IAGP PMID:24599382
- HSPA1A (heat shock protein family A (Hsp70) member 1A): IAGP PMID:17009596
- SRC (SRC proto-oncogene, non-receptor tyrosine kinase): treatment, ISO PMID:21840347
- KCNE1 (potassium voltage-gated channel subfamily E regulatory subunit 1): EXP from CTD PMID:16823764
- MIR190B (microRNA 190b): EXP from CTD PMID:23472202
- SOD2 (superoxide dismutase 2): susceptibility, IAGP PMID:15345661; IAGP PMID:20534900
- KCNQ1 (potassium voltage-gated channel subfamily Q member 1): EXP from CTD PMID:16823764
- MIR532 (microRNA 532): EXP from CTD PMID:23472202
- SELL (selectin L): ISO PMID:22044737
- MIR186 (microRNA 186): EXP from CTD PMID:23472202
- SLC26A5 (solute carrier family 26 member 5): ISO PMID:24376553
- MIR339 (microRNA 339): EXP from CTD PMID:23472202
- GAP43 (growth associated protein 43): ISO PMID:22428005
- MIR429 (microRNA 429): EXP from CTD PMID:23472202
- BDNF (brain derived neurotrophic factor): ISO PMID:17275194; ISO PMID:19925854; ISO PMID:22723694
- CDH23 (cadherin related 23): IAGP PMID:16598924
- MIR200C (microRNA 200c): EXP from CTD PMID:23472202
- MIR130B (microRNA 130b): EXP from CTD PMID:23472202
- MIR381 (microRNA 381): EXP from CTD PMID:23472202
- HSPA1B (heat shock protein family A (Hsp70) member 1B): IAGP PMID:18813331
- MIR325 (microRNA 325): EXP from CTD PMID:23472202
- IGF1 (insulin like growth factor 1): IEP PMID:16585854
- CFI (complement factor I): ISO PMID:23727008
- GSTM1 (glutathione S-transferase mu 1): susceptibility, IAGP PMID:19643173
- MIR107 (microRNA 107): EXP from CTD PMID:23472202
- TAOK1 (TAO kinase 1): EXP from CTD PMID:23472202
- ARC (activity regulated cytoskeleton associated protein): ISO PMID:17275194
- GAD1 (glutamate decarboxylase 1): ISO PMID:22428005

Shown not to apply (3):
- CDH23 : no association, IAGP PMID:16598924
- GSTM1 : no association, IAGP PMID:16535824
- GSTT1 : no association, IAGP PMID:15811702
